Organism: Homo sapiens
Source: Enrichr
Each entry lists genes annotated to a Gene Ontology biological process.

Positive Regulation of TORC2 Signaling (GO:1904515): EP300, NCKAP1L, OTUD5, OTUD7B, SIK3, TBK1, USP9X
Positive Regulation of Wnt Signaling Pathway, Planar Cell Polarity Pathway (GO:2000096): DAB2, DKK1, MLLT3, NKD1, PLEKHA4, RSPO3
Positive Regulation of Lipoprotein Particle Clearance (GO:0010986): ANXA2, GPIHBP1, GPLD1, HNRNPK, LDLRAP1, LIPG, TREM2
Positive Regulation of Monocyte Chemotactic Protein-1 Production (GO:0071639): ADIPOQ, CLEC7A, IL1B, LGALS9, OAS1, OAS3, SYK, TWIST1
Pos Reg Adenylate Cyclase-Activating G Protein-Coupled Rec Signaling Pathway (GO:0106071): GSK3A, MRAP, MRAP2, NOS1, NRXN1, POMC, PRKCA
Negative Regulation of Myeloid Leukocyte Mediated Immunity (GO:0002887): CCR2, CD300A, CD84, CX3CR1, LGALS9, SPI1
Positive Regulation of Amyloid Fibril Formation (GO:1905908): APOE, APP, CLU, PSEN1, USP8
Positive Regulation of Amyloid-Beta Clearance (GO:1900223): ABCA7, APOE, IL4, LRP1, LRPAP1, ROCK1, TREM2
Positive Regulation of Animal Organ Morphogenesis (GO:0110110): BMP2, CD34, GATA3, GDNF, MSX1, SIX1, SIX4
Positive Regulation of Anoikis (GO:2000210): BRMS1, MYBBP1A, PTRH2, SIK1, TLE5
Positive Regulation of Antigen Processing and Presentation (GO:0002579): CCL19, CCL21, CCR7, NOD1, NOD2, SLC11A1
Positive Regulation of Apoptotic Cell Clearance (GO:2000427): ABCA7, C2, C3, C4A, C4B, CCL2, CD300LF, TREM2
Positive Regulation of Attachment of Mitotic Spindle Microtubules to Kinetochore (GO:1902425): AURKB, BECN1, BIRC5, CDCA8, HNRNPU, INCENP, KAT2B, KAT5
Regulation of Cellular Response to Hypoxia (GO:1900037): AJUBA, CHCHD2, DDAH1, EPHA4, ROCK2, USP19, VHL
Positive Regulation of Axon Extension Involved in Axon Guidance (GO:0048842): DSCAM, MEGF8, NRP1, SEMA5A, VEGFA
Positive Regulation of Bicellular Tight Junction Assembly (GO:1903348): ACVRL1, CLDN5, DSG3, EPHA2, GDF2, NPHP1, NPHP4, RAC1
Secondary Heart Field Specification (GO:0003139): BMP4, FOXH1, ISL1, LRP2, MEF2C, MESP1
Positive Regulation of Blood Circulation (GO:1903524): APELA, APLN, ATP1A2, GSK3A, HRC, NKX2-5, TGFB2
Iron Coordination Entity Transport (GO:1901678): ABCB6, FLVCR1, HPX, LCN2, SLC22A17, SLC48A1
Positive Regulation of Blood Vessel Branching (GO:1905555): CTNNB1, FGF2, MDK, SIRT6, VEGFA
Cleavage Furrow Formation (GO:0036089): AURKB, PLK1, RHOA, SNX18, SNX33, SNX9, SPIRE1, SPIRE2
Positive Regulation of Calcium Ion Import Across Plasma Membrane (GO:1905665): AKAP5, GRM6, PPP3CA, PPP3CB, PPP3CC, PPP3R1, PPP3R2
Positive Regulation of Cardiac Epithelial to Mesenchymal Transition (GO:0062043): ACVR1, EMP2, ENG, JAG1, NOTCH1, TGFB2, TGFBR1, TGFBR2
Positive Regulation of Cardiac Muscle Cell Apoptotic Process (GO:0010666): ADRB1, ADRB2, CAMK2A, CAMK2D, LTK
Positive Regulation of Cardiac Muscle Cell Differentiation (GO:2000727): BMP4, EFNB2, MEF2C, MYOCD, TGFB1, WNT3A
Positive Regulation of Aggrephagy (GO:1905337): BAG3, CSNK2A1, HSPB8, HTT, KAT5, ZDHHC19
Positive Regulation of Catecholamine Secretion (GO:0033605): CARTPT, CHRNB2, GDNF, GRK2, KCNB1, STX1A
Regulation of T-helper Cell Differentiation (GO:0045622): BATF, GPR65, HLA-DRA, HLA-DRB1, IL27, IRF4, JUNB, RC3H1
Positive Regulation of Cell Maturation (GO:1903431): ADAM7, BNC1, CLEC7A, MAP3K13, SIRT2, TMPRSS12
Positive Regulation of Cell Proliferation Involved in Heart Morphogenesis (GO:2000138): BMP10, NACA, PIM1, RBPJ, SMAD4
Positive Regulation of Cell-Cell Adhesion Mediated by Integrin (GO:0033634): CCL5, CD3E, CXCL13, PIEZO1, PODXL, PTK2, SKAP1
Negative Regulation of Immunoglobulin Production (GO:0002638): CD22, CR1, FCGR2B, FCRL3, PARP3
Negative Regulation of Myeloid Cell Apoptotic Process (GO:0033033): APOH, EPO, IRF7, MAEA, NOD2, SELENOS
Positive Regulation of Centriole Elongation (GO:1903724): CCDC15, CEP120, CEP295, CPAP, POC1B, PPP1R35, VPS4B
Positive Regulation of Ceramide Biosynthetic Process (GO:2000304): ENPP7, PLA2G6, PRKCD, SIRT3, SPHK2
Positive Regulation of Chemokine (C-C Motif) Ligand 5 Production (GO:0071651): ADCYAP1, DDX3X, DEFB124, MAVS, TICAM2
Positive Regulation of Chemokine (C-X-C Motif) Ligand 2 Production (GO:2000343): CD74, DEFB124, HMGB1, LPL, TGFB1, TIRAP, TLR4, TNF
Positive Regulation of Cholesterol Storage (GO:0010886): APOB, EHD1, LPL, MSR1, SCARB1, SREBF2
Positive Regulation of Chromatin Binding (GO:0035563): DDX11, DTX3L, KDM4D, MED25, PARP9
Positive Regulation of Chromosome Condensation (GO:1905821): NCAPD2, NCAPG, NCAPH, SMC2, SMC4

Collection: GO Biological Process 2026
